PD135204
Homo sapiens, Probes & Drugs

Targets (4):
- JAK1 (Janus kinase 1): covalent; biochemical pActivity 5.4
- JAK2 (Janus kinase 2): covalent
- JAK3 (Janus kinase 3): covalent; biochemical pActivity 7.42
- TYK2 (tyrosine kinase 2): covalent
